microRNA set: cytosine metabolic process (GO:0019858)
Species: Homo sapiens
Database: miEAA, GO Annotations indirect mature

microRNAs (1):
hsa-miR-335-5p
